desmoid
Homo sapiens, Harmonizome dataset GeneRIF Biological Term Annotations

Set type: biological term
Association: gene-biological term associations from literature-supported statements describing functions of genes
Measurement: association by literature curation

Genes (23):
CDKN1B, SERPINE1, MCM5, MKI67, CDKN2A, CCND1, PCNA, VEGFA, MCM7, TGFA, EGF, RB1, MCM2, CDH2, MDK, CTNNB1, CTNNBIP1, SRC, WT1, KIT, APC, TGFB1, MMP7
